Compound: trioxsalen
Species: Homo sapiens
Database: DSigDB
Evidence: approved drug, ChEMBL activity

Targets (2):
- CYP1A2 (cytochrome P450 family 1 subfamily A member 2): AC50 1000.0 nM
- CYP3A4 (cytochrome P450 family 3 subfamily A member 4): Potency 3981.1 nM; AC50 3981.07 nM
